# mxl-1 (Max-like protein 1)

Organism: Caenorhabditis elegans
Source: TFLink, small- and large-scale evidence

Targets (4):
twk-5 vps-37 sre-23 pck-2
